Organism: Rattus norvegicus
Source: Gene Ontology annotations
Aspect: biological process
Evidence codes: ISO sequence orthology

Genes annotated directly (1):
- Nkx2-2 (NK2 homeobox 2): acts upstream of or within, ISO

GO term: type B pancreatic cell fate commitment
The commitment of a cell to a type B pancreatic cell fate and its capacity to differentiate into a type B pancreatic cell. A type B pancreatic cell is a cell located towards center of the islets of Langerhans that secretes insulin.
Identifier: GO:0003327
Synonyms: pancreatic B cell fate commitment
Parent terms: is a epithelial cell fate commitment; part of type B pancreatic cell differentiation
